Cell type: Spinous and granular keratinocyte, Skin
Species: Mus musculus
Database: CellMarker 2.0
Papers: The serine proteases dipeptidyl-peptidase 4 and urokinase are key molecules in human and mouse scar formation. Nature communications 2021 (PMID 34716325)
Tissue: Skin
Condition: normal

Marker genes (1):
- Krt1 (keratin 1): experiment (PMID 34716325)
